progressive familial heart block type IA
Danio rerio, Alliance of Genome Resources disease annotations

A progressive familial heart block characterized by autosomal dominant inheritance of cardiac bundle branch disorder that may progress to complete heart block that has material basis in mutation in the SCN5A gene on chromosome 3p21.

Identifier: DOID:0111074
Synonyms: PCCD; PFHB1A; PFHBIA; PROGRESSIVE FAMILIAL HEART BLOCK, TYPE 1A
Parent terms: is a autosomal dominant disease; is a Bundle-Branch Block; is a Progressive Familial Heart Block Type I
Evidence codes: IEA electronic annotation

Associated genes (2):
- scn5lab (sodium channel, voltage gated, type V-like, alpha b): implicated via orthology, IEA based on SCN5A (Hsa), Scn5a (Mmu)
- scn12aa (sodium channel, voltage gated, type XII, alpha a): implicated via orthology, IEA based on Scn5a (Mmu)
